miRNA catabolic process
Danio rerio, Gene Ontology annotations

The chemical reactions and pathways resulting in the breakdown of miRNA, microRNA, a class of single-stranded RNA molecules of about 21-23 nucleotides in length, which regulates gene expression.

Identifier: GO:0010587
Synonyms: microRNA catabolic process
Parent terms: is a RNA catabolic process; is a miRNA metabolic process
Aspect: biological process
Evidence codes: IBA biological aspect of ancestor; IEA electronic annotation

Genes annotated directly (1):
- dis3l2 (DIS3 like 3'-5' exoribonuclease 2): involved in, IBA; IEA
